Organism: Homo sapiens
Source: PathWhiz, Enrichment Map gene sets

Genes (11):
- ADCY2 (adenylate cyclase 2)
- CGA (glycoprotein hormones, alpha polypeptide)
- CREB1 (cAMP responsive element binding protein 1)
- ESR1 (estrogen receptor 1)
- FSHR (follicle stimulating hormone receptor)
- GNAS (GNAS complex locus)
- GNB1 (G protein subunit beta 1)
- GNG12 (G protein subunit gamma 12)
- GNGT1 (G protein subunit gamma transducin 1)
- PPP1CA (protein phosphatase 1 catalytic subunit alpha)
- PRKACB (protein kinase cAMP-activated catalytic subunit beta)

Pathway: Intracellular Signalling Through FSH Receptor and Follicle Stimulating Hormone
Identifier: PW000448
